# ATPase-coupled phosphate ion transmembrane transporter activity

Organism: Pseudomonas aeruginosa PAO1
Source: Gene Ontology annotations
Aspect: molecular function
Evidence codes: IEA electronic annotation

Enables the transfer of a solute or solutes from one side of a membrane to the other according to the reaction: ATP + H2O + phosphate(out) = ADP + phosphate + phosphate(in).

Genes annotated directly (1):
- pstB (phosphate ABC transporter ATP-binding protein): enables, IEA

Identifier: GO:0015415
Synonyms: phosphate porter activity; phosphate transporting ATPase activity
Parent terms: is a phosphate transmembrane transporter activity; is a ATPase-coupled transmembrane transporter activity
